ELF5
Homo sapiens, miEAA, miRTarBase mature

microRNAs (11):
hsa-miR-1256 hsa-miR-192-3p hsa-miR-217-5p hsa-miR-3180-5p hsa-miR-4317 hsa-miR-519c-3p hsa-miR-520a-5p hsa-miR-525-5p hsa-miR-548av-3p hsa-miR-5787 hsa-miR-6807-3p
